MP_ABNORMAL_OLIGODENDROCYTE_MORPHOLOGY
Mus musculus, MSigDB 2026.2.Mm, Mammalian Phenotype Ontology

any structural anomaly of the neuroglia of the central nervous system that form the insulating myelin sheath of axons in the CNS

Exact source: MP:0000953

Members (53):
Zfp365, Tnfrsf21, Mgat5b, Ireb2, Mmp9, Pycr2, Sox10, Galc, Zfp488, Zranb1, Mmp12, Olig1, Il1b, Mag, Rsph9, Ermn, Akr1c14, Tenm4, 9630013A20Rik, Ptprc, Zfp24, Eif2b5, Aspa, Enpp6, Klk6,
Qki, Nkx2-2, Nrg1, Gjc2, Plxna1, L2hgdh, Plp1, Tubb4a, Gpr17, Kcnj10, Map2k1, Hivep2, Gfap, Susd4, Nos2, Wwox, Prkab1, Zfp597, Ptprz1, Tert, 2310061I04Rik, Tyrobp, Erbb2, Pdgfra, Pten,
Nr1h2, Htt, Mbp
